# fewer neurons

Organism: Caenorhabditis elegans
Source: WormBase phenotype annotations

Animals exhibit fewer neurons compared to control animals.

Genes whose perturbation gives this phenotype (1):
- bub-1 (Mitotic checkpoint serine/threonine-protein kinase bub-1): (allele) WBPaper00033465

Further genes annotated to more specific terms (3):
- sym-2 (RNA-binding protein sym-2;RRM domain-containing protein)
- ref-2 (Zinc finger transcription factor ref-2)
- twk-4 (Potassium channel domain-containing protein)

Identifier: WBPhenotype:0002510
Parent terms: is a nervous system development variant; is a cell number decreased
Child terms with annotated genes: fewer glutamatergic neurons (3)
